GOBP_REGULATION_OF_JUN_KINASE_ACTIVITY
Homo sapiens, MSigDB 2026.2.Hs, GO biological process

regulation of JUN kinase activity

Exact source: GO:0043506

Members (13):
AIDA, DNAJA1, HIPK3, MAP3K4, MAP3K7, MAPK8IP1, NPPA, PDCD4, PTPN22, SASH1, TAOK3, TLR6, TRAF2
